# young-onset Parkinson disease

Organism: Homo sapiens
Source: GenCC gene-disease validity submissions

Genes (7):
- PINK1 (PTEN induced kinase 1): supportive (autosomal recessive, Orphanet) PMID:22166458
- VPS13C (vacuolar protein sorting 13 homolog C): supportive (autosomal recessive, Orphanet) PMID:26942284
- PODXL (podocalyxin like): supportive (autosomal recessive, Orphanet) PMID:26864383
- SYNJ1 (synaptojanin 1): supportive (autosomal recessive, Orphanet) PMID:23804563 PMID:23804577
- PARK7 (Parkinsonism associated deglycase): supportive (autosomal recessive, Orphanet) PMID:22166458
- DNAJC6 (DnaJ heat shock protein family (Hsp40) member C6): supportive (autosomal recessive, Orphanet) PMID:26528954
- PRKN (parkin RBR E3 ubiquitin protein ligase): supportive (autosomal recessive, Orphanet) PMID:22166458

Identifier: MONDO:0017279
